# 2-oxoglutarate metabolic process (GO:0006103)

Organism: Homo sapiens
Source: miEAA, GO Annotations indirect mature

microRNAs (215):
hsa-miR-1-3p, hsa-miR-101-3p, hsa-miR-103a-3p, hsa-miR-105-5p, hsa-miR-106a-5p, hsa-miR-107, hsa-miR-1224-3p, hsa-miR-1225-5p, hsa-miR-1226-3p, hsa-miR-1229-5p, hsa-miR-122b-5p, hsa-miR-1247-3p, hsa-miR-1250-3p, hsa-miR-1251-5p, hsa-miR-125a-5p, hsa-miR-126-3p, hsa-miR-126-5p, hsa-miR-1260a, hsa-miR-1260b, hsa-miR-1277-5p, hsa-miR-1292-3p, hsa-miR-1293, hsa-miR-1295b-5p, hsa-miR-1301-3p, hsa-miR-1306-5p,
hsa-miR-130b-5p, hsa-miR-1321, hsa-miR-1324, hsa-miR-149-3p, hsa-miR-151a-5p, hsa-miR-151b, hsa-miR-155-5p, hsa-miR-15a-5p, hsa-miR-15b-5p, hsa-miR-16-5p, hsa-miR-17-3p, hsa-miR-181a-5p, hsa-miR-181b-5p, hsa-miR-181c-5p, hsa-miR-181d-5p, hsa-miR-1827, hsa-miR-183-5p, hsa-miR-1909-5p, hsa-miR-190a-3p, hsa-miR-1910-3p, hsa-miR-1912-3p, hsa-miR-1914-3p, hsa-miR-1915-3p, hsa-miR-192-5p, hsa-miR-195-5p,
hsa-miR-196a-5p, hsa-miR-200b-3p, hsa-miR-200c-3p, hsa-miR-202-5p, hsa-miR-205-5p, hsa-miR-20a-5p, hsa-miR-2114-5p, hsa-miR-215-5p, hsa-miR-216a-5p, hsa-miR-216b-3p, hsa-miR-2278, hsa-miR-2467-3p, hsa-miR-26b-5p, hsa-miR-27a-3p, hsa-miR-3074-5p, hsa-miR-30a-5p, hsa-miR-30c-5p, hsa-miR-3130-5p, hsa-miR-3141, hsa-miR-3189-3p, hsa-miR-3190-3p, hsa-miR-320a-3p, hsa-miR-324-3p, hsa-miR-335-5p, hsa-miR-337-3p,
hsa-miR-340-3p, hsa-miR-342-3p, hsa-miR-34a-5p, hsa-miR-361-5p, hsa-miR-3612, hsa-miR-3652, hsa-miR-3689d, hsa-miR-370-5p, hsa-miR-376c-3p, hsa-miR-377-5p, hsa-miR-3911, hsa-miR-424-5p, hsa-miR-4255, hsa-miR-4257, hsa-miR-429, hsa-miR-4326, hsa-miR-4430, hsa-miR-4433a-5p, hsa-miR-4448, hsa-miR-4468, hsa-miR-4482-5p, hsa-miR-4483, hsa-miR-4505, hsa-miR-4506, hsa-miR-4510,
hsa-miR-452-5p, hsa-miR-4524a-5p, hsa-miR-4524b-5p, hsa-miR-4537, hsa-miR-455-3p, hsa-miR-4651, hsa-miR-4676-3p, hsa-miR-4684-5p, hsa-miR-4709-5p, hsa-miR-4711-3p, hsa-miR-4712-3p, hsa-miR-4726-3p, hsa-miR-4728-5p, hsa-miR-4738-5p, hsa-miR-4739, hsa-miR-4756-5p, hsa-miR-4762-5p, hsa-miR-4779, hsa-miR-4780, hsa-miR-4783-3p, hsa-miR-4795-3p, hsa-miR-483-3p, hsa-miR-484, hsa-miR-485-5p, hsa-miR-487b-3p,
hsa-miR-497-5p, hsa-miR-498-5p, hsa-miR-5001-3p, hsa-miR-5003-5p, hsa-miR-5011-5p, hsa-miR-503-3p, hsa-miR-503-5p, hsa-miR-5093, hsa-miR-511-5p, hsa-miR-517-5p, hsa-miR-5187-5p, hsa-miR-5194, hsa-miR-548a-3p, hsa-miR-548ar-3p, hsa-miR-548az-3p, hsa-miR-548az-5p, hsa-miR-548e-3p, hsa-miR-548f-3p, hsa-miR-548n, hsa-miR-548t-5p, hsa-miR-549a-3p, hsa-miR-552-5p, hsa-miR-5582-3p, hsa-miR-5588-3p, hsa-miR-5589-5p,
hsa-miR-5787, hsa-miR-582-5p, hsa-miR-603, hsa-miR-608, hsa-miR-6083, hsa-miR-6086, hsa-miR-6127, hsa-miR-6129, hsa-miR-6130, hsa-miR-6133, hsa-miR-6134, hsa-miR-615-3p, hsa-miR-623, hsa-miR-646, hsa-miR-6499-3p, hsa-miR-650, hsa-miR-6511a-5p, hsa-miR-6512-3p, hsa-miR-6516-5p, hsa-miR-665, hsa-miR-6720-5p, hsa-miR-6728-5p, hsa-miR-6736-3p, hsa-miR-6738-5p, hsa-miR-6740-5p,
hsa-miR-6741-3p, hsa-miR-6762-3p, hsa-miR-6764-5p, hsa-miR-6778-3p, hsa-miR-6780b-3p, hsa-miR-6782-5p, hsa-miR-6785-5p, hsa-miR-6787-3p, hsa-miR-6791-3p, hsa-miR-6807-5p, hsa-miR-6827-3p, hsa-miR-6829-3p, hsa-miR-6830-3p, hsa-miR-6833-5p, hsa-miR-6836-3p, hsa-miR-6838-5p, hsa-miR-6840-3p, hsa-miR-6842-3p, hsa-miR-6845-3p, hsa-miR-6851-5p, hsa-miR-6866-5p, hsa-miR-6873-5p, hsa-miR-6880-5p, hsa-miR-6883-5p, hsa-miR-6884-5p,
hsa-miR-7110-3p, hsa-miR-7152-5p, hsa-miR-769-5p, hsa-miR-7847-3p, hsa-miR-7853-5p, hsa-miR-8064, hsa-miR-8485, hsa-miR-889-5p, hsa-miR-891a-3p, hsa-miR-892c-3p, hsa-miR-92a-3p, hsa-miR-92b-3p, hsa-miR-92b-5p, hsa-miR-93-3p, hsa-miR-942-5p
